Organism: Canis lupus familiaris
Source: Gene Ontology annotations
Aspect: molecular function
Evidence codes: IBA biological aspect of ancestor; IEA electronic annotation

Genes annotated directly (1):
- SLC9D1 (solute carrier family 9 member D1): enables, IEA

Genes annotated directly: enables, IBA; IEA (11):
SLC9A4, SLC9A7, SLC9A6, SLC9A1, SLC9A3, SLC9A8, SLC9A9, SLC9A2, SLC9C2, SLC9C1, SLC9A5

GO term: potassium:proton antiporter activity
Enables the transfer of a solute or solutes from one side of a membrane to the other according to the reaction: K+(in) + H+(out) = K+(out) + H+(in).
Identifier: GO:0015386
Synonyms: potassium:hydrogen antiporter activity
Parent terms: is a solute:potassium antiporter activity; is a metal cation:proton antiporter activity
